# ZFP91 (ZFP91 zinc finger protein, atypical E3 ubiquitin ligase)

Organism: Homo sapiens
Source: ChEA3, ARCHS4 co-expression library
Content: the 300 genes whose expression follows the factor's most closely across public RNA-seq samples

Co-expressed genes (300):
RAD23B, IPO7, BLTP2, FAM120A, TRIP12, NMTRS-TGA3-1, IGHD1-1, IGHD1-14, IGHD1-20, IGHD1-26, IGHD1-7, IGHD1OR15-1A, IGHD1OR15-1B, IGHD2-21, IGHD4-11, IGHD4-17, IGHD4-23, IGHD4-4, IGHD4OR15-4A, IGHD4OR15-4B, IGHD5-12, IGHD5-18, IGHD5-24, IGHD5-5, IGHD5OR15-5A,
IGHD5OR15-5B, IGHD6-13, IGHD6-19, IGHD6-25, IGHD6-6, IGHD7-27, IGHVIII-22-2, TRBD1, TRDD1, TRDD2, TRDD3, TRIM60P10Y, ELOCP4, EIF4G1, KRTAP5-14P, IGHD3OR15-3A, IGHD3OR15-3B, TSPY21P, ELOCP13, YWHAEP2, TSPY16P, IGHD2OR15-2A, IGHD2OR15-2B, MTND3P3, ELOCP9,
HDGF, CDY8P, LRRC59, CANX, HDLBP, MTND3P20, PTPN11, KPNB1, ZDHHC5, UBE3C, GANAB, FAM168B, UHMK1, NFE2L1, HNRNPL, IGKV2D-36, U2AF2, ELOCP10, ELOCP34, TM9SF3, CLTC, LARP1, YBX1, HNRNPUL1, PRRC2A,
PRPF8, CRIPTOP1, ZNF664, NOP9, USP9YP24, EIF4B, BRK1P2, INCENP, NUFIP2, SSRP1, PURB, PRPF19, BPNT2, SP1, CNOT1, HNRNPU, SUPT6H, IGHVII-67-1, SLC7A1, ECPAS, ANLN, ANKRD52, MTPN, ACTR2, GCN1,
MYH9, PKM, HUWE1, TNPO1, ELOCP17, KDM5C, UBE2V1P7, B3GNT2, LMNB2, GNB1, MYOF, ARHGAP35, ESYT2, EIF3A, MTA2, RBMY2UP, ATXN7L3, SZRD1, GPR107, UBTF, DDX21, MPRIP, MFN2, SMCR8, CEP55,
KIF5B, XPO1, IQGAP1, UBQLN1, TCF20, UPF1, CHD4, NACC1, TOMM70, STRN, SETD7, EEF2, HNRNPUL2, RNF169, PATL1, ISY1-RAB43, ATP2A2, LRPPRC, YWHAG, ATP11B, INPPL1, ATP13A3, TFDP1, LMNB1, ACTN4,
TOPBP1, ACIN1, CAPRIN1, MLEC, WNK1, NSD2, NUP153, AP2B1, SLK, PICALM, SF1, PANK3, IRAK1, ERBIN, KTN1, DDX42, GNG12, ZC3H11A, SEC16A, ITPRID2, SFPQ, KIF1C, SMG5, CENPB, TEAD1,
CDC42BPB, PPTC7, NIBAN2, UBP1, HYOU1, BAG6, USP7, ETF1, ABHD17AP7, CALR, ARFGEF2, ITGB1, PRKDC, CKAP5, MYO1C, TRIO, PPP3R1, ADIPOR2, DLST, CLUH, CPSF7, NCAPD2, PABPC4, TAOK2, OSBP,
MED13L, UGGT1, SEC61A1, WDR82, LASP1, PDS5A, LAMP1, RACGAP1, YKT6, NUCKS1, DHX9, UBR4, EIF3B, HNRNPUL2-BSCL2, TSSK5P, ZC3H7B, DDB1, ADAM9, UBE2Q1, PPP6R1, SENP3, TLN1, TPM4, ZDHHC20, DNAJC13,
RAD21, BTBD1, ABL1, ATAD2, SRRM2, FLNA, ARHGAP11A, LSM14B, UBE2Z, BAZ1B, UBE2E1, ZNF736P2Y, PIP5K1A, RCOR1, CHD3, TAF15, MBD2, ARF3, DYNC1H1, FLII, FAM20B, LAMC1, SLC39A7, LMAN1, ATXN1L,
PALM2AKAP2, SERBP1, UBR5, PTBP3, RAB35, CHMP4B, OXSR1, TRRAP, PRKCSH, ELOCP11, ELOCP16, POFUT1, SMC4, HIRA, APH1A, KIFC1, MTDH, GATAD2A, EIF4H, CLPTM1L, AHCTF1, ATP1A1, TOMM20, B4GALT5, IARS2,
ITPR3, ERGIC1, IGHV1OR16-2, KDM2A, CNOT12, ABCC1, TRAF7, HNRNPA3, ARCN1, CMTR1, CLIC4, LAMTOR4, VCP, KLF13, SND1, AKT1, GTF3C1, DAZAP1, MGAT4B, NUP205, HCFC1, TRAM2, AFF4, ASXL1, AHNAK
